Organism: Caenorhabditis elegans
Source: Alliance of Genome Resources disease annotations
Evidence codes: IEA electronic annotation

Associated genes (4):
- W06E11.1 (RNB domain-containing protein): implicated via orthology, IEA based on Polr3E (Dme)
- ucr-2.2 (Peptidase M16 N-terminal domain-containing protein): implicated via orthology, IEA based on UQCR-C2 (Dme)
- ucr-2.1 (Peptidase_M16 domain-containing protein): implicated via orthology, IEA based on UQCR-C2 (Dme)
- ucr-2.3 (Peptidase M16 N-terminal domain-containing protein): implicated via orthology, IEA based on UQCR-C2 (Dme)

Disease: chromosome 16p12.1 deletion syndrome
A chromosomal deletion syndrome that has material basis in a 520 kb deletion on the short (p) arm of the chromosome at a location designated 16p12.1 and is characterized by developmental delay, craniofacial dysmorphology, and congenital heart defects.
Identifier: DOID:0060399
Synonyms: chromosome 16p12.1 deletion syndrome, 520kb
Parent terms: is a chromosomal deletion syndrome
